# PMC8058711-thnov11p5831s3.xls-Kegg up-KEGG UBIQUITIN MEDIATED PROTEOLYSIS

Organism: Homo sapiens
Source: Enrichr library Rummagene signatures
Set type: gene sets mined from supplementary tables of open-access papers
Resource: https://rummagene.com/

Labelled up (125):
ANAPC1 ANAPC10 ANAPC11 ANAPC13 ANAPC2 ANAPC4 ANAPC5 ANAPC7 BIRC2 BIRC3 BIRC6 BIRC8 BRCA1 BTRC CBL CBLB CDC16 CDC20 CDC23 CDC26 CDC27 CDC34 CUL1 CUL2 CUL3
CUL4A CUL4B CUL5 CUL7 DDB1 DDB2 DET1 ERCC8 FANCL FBXO2 FBXO4 FBXW11 FBXW7 FBXW8 FZR1 HERC1 HERC2 HERC3 HERC4 HUWE1 ITCH KEAP1 KLHL13 KLHL9 MAP3K1
MDM2 MGRN1 MID1 NEDD4 NEDD4L PIAS1 PIAS2 PIAS3 PIAS4 PML PPIL2 PRPF19 RBX1 RCHY1 RHOBTB2 RNF7 SAE1 SIAH1 SKP1 SKP2 SMURF1 SMURF2 SOCS1 SOCS3 STUB1
SYVN1 TRAF6 TRIM37 TRIP12 UBA1 UBA2 UBA3 UBA6 UBA7 UBE2A UBE2B UBE2C UBE2D1 UBE2D2 UBE2D3 UBE2E1 UBE2E2 UBE2E3 UBE2F UBE2G1 UBE2G2 UBE2H UBE2I UBE2J1 UBE2J2
UBE2K UBE2L3 UBE2L5 UBE2L6 UBE2M UBE2N UBE2NL UBE2O UBE2Q1 UBE2Q2 UBE2R2 UBE2S UBE2W UBE2Z UBE3A UBE3B UBE3C UBE4A UBE4B UBOX5 UBR5 VHL WWP1 WWP2 XIAP

Study: PMC8058711
